Blood Pressure Determination
Homo sapiens, Harmonizome dataset dbGAP Gene-Trait Associations

disease cluster belonging to disease group cardiovascular (Genetic Association Database)

Set type: trait
Association: gene-trait associations curated from genetic association studies
Measurement: genetic association by data aggregation from genome-wide association and other genetic association studies

Genes (64):
- SLC22A23 (solute carrier family 22 member 23)
- LDB2 (LIM domain binding 2)
- COQ6 (coenzyme Q6, monooxygenase)
- FAM161B (FAM161 centrosomal protein B)
- PLXNA4 (plexin A4)
- USP2 (ubiquitin specific peptidase 2)
- TMCO1 (transmembrane and coiled-coil domains 1)
- UBA6 (ubiquitin like modifier activating enzyme 6)
- DNER (delta/notch like EGF repeat containing)
- KLHL5 (kelch like family member 5)
- ASTN2 (astrotactin 2)
- ANKRD11 (ankyrin repeat domain 11)
- SNHG11 (small nucleolar RNA host gene 11)
- ATRN (attractin)
- SLC13A1 (solute carrier family 13 member 1)
- GNRHR (gonadotropin releasing hormone receptor)
- ADGRE3 (adhesion G protein-coupled receptor E3)
- ADGRE2 (adhesion G protein-coupled receptor E2)
- CD47 (CD47 molecule)
- DYNC1H1 (dynein cytoplasmic 1 heavy chain 1)
- TBC1D16 (TBC1 domain family member 16)
- KLF7 (KLF transcription factor 7)
- SCUBE1 (signal peptide, CUB domain and EGF like domain containing 1)
- SORL1 (sortilin related receptor 1)
- ODAM (odontogenic, ameloblast associated)
- ADARB2 (adenosine deaminase RNA specific B2 (inactive))
- TBC1D4 (TBC1 domain family member 4)
- GABRG3 (gamma-aminobutyric acid type A receptor subunit gamma3)
- NRXN3 (neurexin 3)
- CYP4F12 (cytochrome P450 family 4 subfamily F member 12)
- KICS2 (KICSTOR subunit 2)
- APCDD1 (APC down-regulated 1)
- ADGRL3 (adhesion G protein-coupled receptor L3)
- FAT1 (FAT atypical cadherin 1)
- SEMA5A (semaphorin 5A)
- SHLD1 (shieldin complex subunit 1)
- TCF7L2 (transcription factor 7 like 2)
- STK39 (serine/threonine kinase 39)
- BMPER (BMP binding endothelial regulator)
- SDK1 (sidekick cell adhesion molecule 1)
- SLC1A6 (solute carrier family 1 member 6)
- THBS4 (thrombospondin 4)
- ZNF516 (zinc finger protein 516)
- COL25A1 (collagen type XXV alpha 1 chain)
- HABP2 (hyaluronan binding protein 2)
- MTX3 (metaxin 3)
- PLCH1 (phospholipase C eta 1)
- PDSS2 (decaprenyl diphosphate synthase subunit 2)
- SCFD1 (sec1 family domain containing 1)
- DDX60L (DExD/H-box 60 like)
- RALYL (RALY RNA binding protein like)
- WDR19 (WD repeat domain 19)
- MAGI2 (membrane associated guanylate kinase, WW and PDZ domain containing 2)
- RSL24D1P7 (ribosomal L24 domain containing 1 pseudogene 7)
- SLC6A2 (solute carrier family 6 member 2)
- MAP1LC3BP1 (microtubule associated protein 1 light chain 3 beta pseudogene 1)
- IGF2BP2 (insulin like growth factor 2 mRNA binding protein 2)
- LINC03122 (long independently transcribed non-coding RNA 3122)
- ADAMTSL1 (ADAMTS like 1)
- SOHLH2 (spermatogenesis and oogenesis specific basic helix-loop-helix 2)
- PRUNE2 (prune homolog 2 with BCH domain)
- TRIM22 (tripartite motif containing 22)
- CCBE1 (collagen and calcium binding EGF domains 1)
- KCNIP4 (potassium voltage-gated channel interacting protein 4)
